Relations of Homo sapiens GAGE2C in curated interaction databases, through Pathway Commons

GAGE2C interacts with GMCL1 (IntAct/BioGRID) [PMID 32296183]; GNMT (IntAct) [PMID 32296183].